Disease: Turcot syndrome (disorder)
Species: Homo sapiens
Database: DisGeNET, all sources
UMLS: C0265325
Class: Disease or Syndrome

Score 0.3 or more (5):
MSH6, MLH1, MSH2, PMS2, APC

Score 0.1 to 0.3 (5):
BRAF MRC1 TP53 CD274 FBXO11

Score below 0.1, mostly text-mined (67):
KRAS, ARID1A, ERBB2, PTEN, CDX2, CTNNB1, EGFR, PIK3CA, TYMS, MBD4, BAX, FAP, IGF2R, MGMT, MSH3, PDCD1, POLE, TGFBR2, ALCAM, ALDOB, AR, BAAT, BRCA1, BRCA2, CASP3,
CASP7, CD80, CDK4, CDKN2A, ERCC1, ESR1, FANCB, HIF1A, HRAS, EPCAM, MHS6, MAP3K11, MUC2, MUC5AC, MUC6, NF1, NF2, OPA1, PAX5, PIK3CB, PLK1, PMS1, PTGS2, SELENOP, SMARCB1,
SOX9, TGFB1, MDC1, CCNO, IKZF1, CHEK2, DICER1, MLH3, FOXP3, CHFR, PINK1, PRRT2, GBP5, MCM9, MIR148A, MIR155, MIR224
